# GOBP_BIOGENIC_AMINE_METABOLIC_PROCESS

Organism: Homo sapiens
Source: MSigDB 2026.2.Hs, GO biological process

biogenic amine metabolic process

Members (63):
- SULT1A3 (sulfotransferase family 1A member 3)
- COMT (catechol-O-methyltransferase)
- SATL1 (spermidine/spermine N1-acetyl transferase like 1)
- OAZ3 (ornithine decarboxylase antizyme 3)
- SULT1B1 (sulfotransferase family 1B member 1)
- ABAT (4-aminobutyrate aminotransferase)
- HPRT1 (hypoxanthine phosphoribosyltransferase 1)
- SNCAIP (synuclein alpha interacting protein)
- SRM (spermidine synthase)
- PAOX (polyamine oxidase)
- ITGAM (integrin subunit alpha M)
- SULT1A4 (sulfotransferase family 1A member 4)
- ALDH2 (aldehyde dehydrogenase 2 family member)
- RNF180 (ring finger protein 180)
- ASMT (acetylserotonin O-methyltransferase)
- GATA3 (GATA binding protein 3)
- INSM1 (INSM transcriptional repressor 1)
- SNCA (synuclein alpha)
- ODC1 (ornithine decarboxylase 1)
- SULT1A1 (sulfotransferase family 1A member 1)
- DBH (dopamine beta-hydroxylase)
- PARK7 (Parkinsonism associated deglycase)
- KL (klotho)
- DRD3 (dopamine receptor D3)
- DRD1 (dopamine receptor D1)
- OAZ1 (ornithine decarboxylase antizyme 1)
- AOC1 (amine oxidase copper containing 1)
- HNMT (histamine N-methyltransferase)
- DHPS (deoxyhypusine synthase)
- NPR1 (natriuretic peptide receptor 1)
- ATP7A (ATPase copper transporting alpha)
- EDNRA (endothelin receptor type A)
- AANAT (aralkylamine N-acetyltransferase)
- SAT1 (spermidine/spermine N1-acetyltransferase 1)
- PNMT (phenylethanolamine N-methyltransferase)
- SAT2 (spermidine/spermine N1-acetyltransferase family member 2)
- PRG3 (proteoglycan 3, pro eosinophil major basic protein 2)
- MAOB (monoamine oxidase B)
- SMOX (spermine oxidase)
- MAOA (monoamine oxidase A)
- SMS (spermine synthase)
- AZIN1 (antizyme inhibitor 1)
- AMD1 (adenosylmethionine decarboxylase 1)
- TACR3 (tachykinin receptor 3)
- PAH (phenylalanine hydroxylase)
- DAO (D-amino acid oxidase)
- PRKN (parkin RBR E3 ubiquitin protein ligase)
- NT5DC2 (5'-nucleotidase domain containing 2)
- CHRNB2 (cholinergic receptor nicotinic beta 2 subunit)
- GCH1 (GTP cyclohydrolase 1)
- HDC (histidine decarboxylase)
- DDC (dopa decarboxylase)
- TGFB2 (transforming growth factor beta 2)
- ITGB2 (integrin subunit beta 2)
- TH (tyrosine hydroxylase)
- OAZ2 (ornithine decarboxylase antizyme 2)
- VPS35 (VPS35 retromer complex component)
- DRD4 (dopamine receptor D4)
- AZIN2 (antizyme inhibitor 2)
- NPY (neuropeptide Y)
- DRD2 (dopamine receptor D2)
- SLC1A1 (solute carrier family 1 member 1)
- HTR1A (5-hydroxytryptamine receptor 1A)

Exact source: GO:0006576
